Transcription factor: ZNF493 (zinc finger protein 493)
Species: Homo sapiens
Database: ChEA3 tissue library, liver
Content: genes co-expressed with the factor in samples of this tissue

Co-expressed genes (300):
UNC80, GADL1, B4GALNT2, ZNF519, ZSCAN30, NPAP1, ADAMTSL3, INTU, ZNF471, N4BP2L2, AL023806.1, CCDC125, STK33, FAM228B, NOPCHAP1, FRK, ZNF280D, TMEM182, RP11-1023L17.1, SHPRH, OLA1P3, SHISA9, ZNF780B, NPIPB4, ZNF562,
POU5F2, AC008072.1, KIAA1328, ATXN3, TIGD1, FGF13, HELB, ZC3H11D, CYB5R4, NBPF9, ANKRD20A19P, PCDHA4, AGO3, ZNF675, ADAM32, RP11-9J18.1, CLN5, CTD-2554C21.2, ZNF141, RC3H1, CFAP69, NIBAN3, HLA-DQA1, RP11-74M13.4, GALR1,
NKTR, MDM4, SPEF2, ACOT11, ZNF736, APOL4, RPAP2, ZNF445, KANSL1L, CCDC122, REV3L, CAPS2, LDHAL6CP, MPV17L, KPNA5, ZNF254, INO80D, CFLAR, CYB5R5, BRWD1, GLB1L3, CACNB2, CCDC30, ZNF37BP, ZBTB37,
ZNF674, CARINH, ZNF670-ZNF695, HNRNPA1P54, EFCAB3, TBC1D32, RP11-455G16.1, RP5-1063M23.3, PHC3, LCLAT1, MIPOL1, DDHD1, TET2, LRIG2, ATXN7, ATP9B, GTF2IP12, DYNAP, LRRTM2, KMT2C, ZNF844, OMG, ZNF788P, ZNF264, IGFL4,
XKR4, KATNAL2, EPC1, DOP1A, LRRC74B, DMTF1, HTN1, CCDC144A, RPS6KA5, SMG1, SFT2D2, MTO1, ABCA9, RP11-10O17.1, EFHC1, ZNF621, CCNT2, ERVW-1, RP11-226E21.4, FSIP2, RP11-453N18.1, PUS7L, ZFP14, CCDC144BP, EPPIN,
ARID1B, RP11-484L7.2, CSPG4P12, DNAH14, ANKRD36, ZNF506, MLLT10, RP1-76C18.1, ABI2, NHLRC2, NOS1, ZNF891, CHP2, RAB11FIP1P1, HIVEP1, SPATA31G1, ASTN2, NPIPB9, KMT2A, ZNF708, ZNF571, BIRC6, FAM241A, VPS13B, CATSPER2,
RICTOR, ZNF429, FAM47E, HNRNPA1P68, XRN1, ZNF37A, ZNF780A, RRN3P1, BMS1P1, ZC3H6, TNRC6B, RP11-646I6.3, C2orf92, SZT2, CHRM5, PNISR, ZNF529, NAIP, TTC34, FAM221A, HYCC2, RGPD8, WTIP, PCF11, USP8,
MON2, PEAK1, AKAP13, CLASP2, SMAD2, KCNJ6, CEP43, DCDC1, ZNF26, CLEC2D, MTRFR, SULT1C5P, GTF2IP20, TTC21B, CCDC90B, RP11-169L17.3, SMG1P5, MBD5, ATAD2B, ZNF43, ZNF480, EP400P1, TBCK, SKINT1L, KRIT1,
C12orf60, PIK3C3, ZNF585A, ATOSA, ZNF527, KYNU, ZNF44, ZNF546, KIAA0825, BCLAF3, RBM25, ITSN2, SREK1, LRRC37A2, MGAT4C, RLIMP1, LINC01347, TBC1D8B, TMEM236, SCAND2P, SYNE1, TAF1, LRCH3, AC024560.3, RP11-386I23.1,
INTS6, CFAP92, DMXL2, CFAP44, PRDM2, USF3, SHC4, RP11-631M6.3, GANC, ZNF225, LRRC37A3, ZNF460, MED13, RP11-33B1.1, RGPD2, POLR1HASP, CCDC169, REDIC1, EPB41L4A, RALGAPA1, RP11-536C10.3, TTN, ZNF548, RP11-203I2.2, DDX3P1,
CCDC171, TRIM52, KIR3DX1, GARNL3, TMEM45A, SYCP1, SPINK9, RBM26, ZBTB20, DELEC1, SPATA6L, LCOR, PPP1R12B, SETD2, RP11-274B21.1, TNRC6A, BLOC1S6, ADCY10P1, TIAM1, CLK4, LINC02898, CARF, MYCBP2, CTC-281F24.3, ZMAT1,
RP11-44D5.1, PTBP2, SLC4A5, ARID2, ZNF154, LRP2BP, ANKRD36C, KANSL1, ASPA, SLC9A4, RP11-677N16.1, ABHD18, RP11-188C12.2, BAZ2B, GOLGA8R, MCF2L2, ZNF789, PARP14, SLC14A2, VPS13C, ATP10B, BMP2KL, ZNF224, RGMA, ALPK1
